Gene set: RORB
Species: Homo sapiens
Database: Harmonizome dataset JASPAR Predicted Human Transcription Factor Targets 2025
Description: RAR-related orphan receptor B. The protein encoded by this gene is a member of the NR1 subfamily of nuclear hormone receptors. It is a DNA-binding protein that can bind as a monomer or as a homodimer to hormone response elements upstream of several genes to enhance the expression of those genes. The encoded protein has been shown to interact with NM23-2, a nucleoside diphosphate kinase involved in organogenesis and differentiation, and to help regulate the expression of some genes involved in circadian rhythm. [provided by RefSeq, Feb 2014] (NCBI Entrez Gene Database, 6096)
Link: https://ncbi.nlm.nih.gov/gene/6096
Set type: transcription factor
Association: target gene-transcription factor associations predicted using known transcription factor binding site motifs
Measurement: association by computational motif search

Genes (1774):
H4C15, RUNDC3B, SEMA3G, H3C7, DEFA4, IL25, TBC1D3G, OR1E2, SSH1, SPNS1, TRIM6-TRIM34, STK4, DUT-AS1, TBC1D3I, TBC1D3, KCNK16, HNRNPCL4, OR4F17, WASHC2A, WASHC2C, OR4K3, ABHD5, ZNF311, SHOX, STS,
FRMPD4, GJA1, RNF7, AMY2B, ZNF705G, LRIT2, NUP107, STAMBPL1, NLRP4, RAB17, ABRACL, OR4D6, TBC1D3B, TBC1D3L, DCTN2, IL20RB, H2BC4, TBC1D28, GLT1D1, TTLL8, PLA2G4E, OR1E1, RNF19A, RD3L, UGT1A10,
GPATCH2L, ASB15, ENTPD6, CRYBB1, MAGEB2, KRTAP2-3, OR6T1, FKBPL, CDH19, OPN3, BMAL1, SPATA18, ZNG1B, MT1HL1, RIMOC1, PDCD1LG2, NPNT, EHHADH, BCCIP, CCDC120, SLC38A1, CARD8, KIAA1586, FGFRL1, DHRS9,
PHOSPHO2, KLHL23, ADH7, HIGD1C, TOR1AIP1, ARSG, TCEAL6, TOP2A, CHRFAM7A, ZSCAN5A, TMEM182, SLC67A2, SLC25A15, RPIA, EIF2AK3, GAS2L1, ALPP, OR9H1, ZUP1, CACNA1F, BMPR1A, SLC6A17, OR11H2, COQ8A, SERPINC1,
OR8K5, PCDHB7, FAM25G, HLA-DOA, PRNP, KRTAP11-1, NANOGNB, OR8D1, HOOK3, SYTL5, LILRA1, OPN5, BHMT, DEFA1B, DEFA1, GCSAML, DRICH1, CCL5, TRNT1, OR2T5, OR52K2, ITGA4, RDH16, H2AC11, TTC12,
SAMD7, GLOD5, CIB4, SPACA5B, OR56A5, INPP4A, ZNF892, MRPL54, IL22RA2, OR10W1, VTA1, CFHR5, TPPP2, SCUBE2, SMCP, OR4A5, MESD, CRY2, PCNX4, MTMR9, UBAP1L, NECAB3, MPV17L2, CD1E, MINAR2,
ESCO2, HSD17B1, MRPL13, DCPS, KLF18, LGR5, COA4, NOS1AP, SLC39A13-AS1, SOCS2, STEAP2, GTF2B, CALB1, KRTAP22-2, PMPCB, OXSM, PTGES3L-AARSD1, PTGES3L, RUNDC1, RNASEH1, UGT3A2, CSP2, UGT2A3, SFTPA2, TNS2,
MS4A15, ELF3, ACVRL1, ZNF69, DHX35, IFI44, BASP1, PRKG2, KLB, ZNF225, PON3, AFG1L, RSPH14, BBS12, OR52A5, CCRL2, OR2L3, PIK3CG, NAA15, RBL2, UGT1A9, RNF148, ZNF33B, HBB, GOLPH3,
UQCRB, PNLIPRP1, DAW1, TRIM29, ITGB7, GOLGA6B, CPPED1, APCS, CDH26, CCT8L2, BPY2B, BPY2, TSLP, PRAMEF11, PRAMEF6, PRAMEF4, AKR1C1, INSIG1, STX17, UGT1A8, KRTAP19-8, ZNF623, KRTAP24-1, PRR23D2, ABCA9,
PRAMEF10, INO80B, OR1Q1, FBXL15, OTULIN-DT, PDK2, RIPOR1, VASP, WWP1, TAS2R50, GUCA1ANB-GUCA1A, OAS1, OR2T3, AMMECR1, GNG5B, VPS13A, GDA, UROS, AKAP17A, THRAP3, MARVELD1, PUF60, RBP4, NR1H3, RAB43,
OR4C5, STK16, NBPF12, VILL, THSD4, MAOA, TTI1, RPRD1B, GLTPD2, RTL6, TOM1L2, TRIM63, CCDC134, OR6M1, SMAD1, ABI2, GCC2, PODXL, FGB, CRISP2, CEBPZOS, ELF5, CMYA5, OR6C4, CCL19,
UBALD2, CCL14, IDNK, TSHB, METTL8, ANGPTL8, GOLGA8T, GOLGA8Q, GOLGA8N, GOLGA8H, GOLGA8J, LRRC25, TMEM212, PCDHB9, CFAP210, OR5D16, SENP8, ZNF417, CMKLR1, GNPDA1, TRIM54, SLC35G1, IKBKG, NIPSNAP3A, PCDHGA1,
SLC23A1, PGC, OR10AD1, PTCD1, ATP5MF, ATP5MF-PTCD1, OR9A2, CDK14, TINAG, EQTN, STK38L, LCT, RASSF3, SPANXB1, ALPK3, SULT1A1, TXNDC12, BTF3L4, CHAD, UBN2, PCDHA6, KLHL12, GRK2, SLC16A12, CFH,
FAM3C, ATOH7, NSRP1, TMPRSS11B, RBM23, PRELID3B, APH1B, ARL14EPL, PLGLB2, BRSK1, AP1AR, SFT2D3, OR52K1, MIA3, MRPL4, LINC02762, PCDHA8, KRTAP20-4, TNFSF13B, SUCNR1, ERVV-2, RPE, CROT, PGPEP1, ARHGEF19,
GPX2, SLMAP, TTC39C, IQCF5, DEFB119, NDUFAB1, PRAMEF26, PABPC4L, SPRTN, APEX1, OR5AP2, PHF6, PGAP3, RAP1B, ISG20L2, METTL25B, REDIC1, LTB, AURKAIP1, OTP, CNTNAP2, POP5, KIF18A, METTL15, MYZAP,
ZNF45, FOXD4L1, STRA8, LONP2, OR1G1, SNX2, LZTS2, LITAF, TTK, FCAR, PCDHGB7, RASL12, ASB17, ASDURF, TUNAR, RERG, TRPV5, GPC6, GRID2, LRCH1, DEFB109B, JMJD8, ATG13, GDNF, MMRN1,
PFKFB1, GPNMB, ITGB5, TNR, CTSG, H4C7, N4BP2L2, ZFP91, LPXN, HEXIM2, DEFA3, NAA11, RPLP2, ERLEC1, SPATC1, MRPL44, ZNF70, FBN2, LACTBL1, EHD3, CAPN14, SPMIP3, ERMN, FAM186A, PEMT,
TAAR5, IQGAP1, MSI2, TMPRSS3, RPS27A, SLC38A3, IFNW1, NMBR, MAPRE2, SLC45A2, BPIFA2, SLC5A8, TNIP3, CARD14, LCE1E, SPINT4, DDX56, FYCO1, FCHO2, ATP6V0B, OR8B4, TEX264, WNT2, IL1RAPL2, BOK,
LGALS9C, SPAM1, NAPSA, POTEB3, IL10, ZNF396, NFE2, COPZ1, SCGB1D1, MAP1S, HBD, CCNYL1B, VMA21, OR10G6, CRIP3, OR6K3, NEUROG1, VPS72, FCGR2C, PRPF38A, IL5RA, OR56A4, RELA, PTP4A1, ZNF529,
RBL1, SULT1A2, TRIM72, MLST8, OR4D10, FICD, OR1D5, EFHC1, PAQR8, TUBG1, ABCC1, CNFN, PIGB, IFNA2, OR4F29, OR4F21, OR4F16, PSMD9, CD274, OS9, HTN3, PALD1, GUCA2A, SETMAR, PAPOLA,
TASOR2, ROMO1, SUPT6H, OIP5, OR51B2, RBM14-RBM4, KRT40, TRMT9B, TGM2, ARF1, SLC25A21, OR11L1, POFUT1, PLAGL2, DAPK1, SATL1, ZNF711, ASB12, SLC39A9, COX15, PATE2, LY6S-AS1, MTBP, AQP12B, OR56A1,
KRTAP5-11, OR6B2, PPP1R9A, SLC34A3, KLHL35, SMAD4, ZNF331, OR10K1, NTS, PAAF1, RANBP3L, COL4A2, FKBP2, HABP2, STARD5, LCE1B, THOC3, GLT6D1, ZSWIM5, HLA-DQB2, MYO16, OR2A25, TAS2R46, IGFBP2, LRGUK,
ALPK2, TP63, ITFG2, OR5D14, NXF2, ITPA, INSL5, SLC46A1, NPEPPS, MAGIX, MARCHF7, MSH5, PDE8B, ARL8B, MIX23, TBCB, OR2M4, MYO3B, IL33R, IL18R1, CDADC1, DAZAP2, KBTBD4, LINC02268, ZNF664,
MAPK4, OVOL1, LGALS13, RFC2, SEL1L3, CYP19A1, MOGAT2, OR5H15, TYRO3, POLR1B, GIMAP7, XKR8, PRELID2, PRAMEF20, UTRN, DCN, ATP6V1C1, CCR6, FOXRED2, PBX1, HRNR, SETD1A, IQCN, ARTN, SGCG,
YIPF1, DHCR7, ARMCX5, OR8B8, BICDL1, POLG2, MED12L, NME9, PPP1R10, ZNF84, ASNS, ZFY, PCDHGA10, CHCHD2, NUTM2D, NUTM2B, NUTM2A, LCE6A, PRRG1, PKD2L2, GLIS3, A1CF, OR5H1, JADE1, DHH,
THOP1, ICA1L, GSG1, NT5DC4, PPP3R1, TAS2R42, GABARAPL1, PRSS56, SELENOI, GOLGA6D, MPG, MAGED1, TNMD, COX7A2, CC2D2B, SLC2A6, P2RX7, RAB36, IFT57, BUB1B, ATP8A2, BPIFB2, ZNF24, RNF8, PKP2,
NIPSNAP3B, SPRR4, DTNA, PSMD2, CD86, SOAT1, IRGQ, NPIPA5, ESM1, VKORC1L1, EFCAB8, MPV17, H2BC12L, KRTAP5-7, DEPTOR, HSPB2, FBXO27, PCDHA1, CARD9, SH3TC1, OGFR, BPY2C, COL11A2, ZC3HAV1, ERMP1,
CLDN12, CMTM7, CCND3, RHAG, MND1, REM1, SIGLEC8, MAST2, SUSD6, CHTOP, DSC3, TEX11, ARHGEF26, CLN5, FMNL1, HNRNPCL1, KIF20B, ARHGDIB, MRPL36, OR5B21, SNAPC1, OLFM4, CCDC141, ZNF595, SAMM50,
SLC41A1, DEFB105B, MRPL15, CENPK, PPWD1, ZNF700, LGALS7B, OR2T34, H2AL3, SLC35A1, TUBG2, ZC3H8, NLRP8, GDPGP1, PXDNL, RNASE4, PRPS1L1, CWH43, PGM5, TMPRSS5, GJE1, STEEP1, DPYD, SLC2A3, YWHAQ,
PDE7B, ADAM17, NEU2, DMAC2, DEGS1, SYT15B, SESN1, CEP57L1, ACSL6, VCL, BRICD5, AIDA, SIRPB2, SAXO6, MS4A5, PLEKHF1, GTF2I, MASP1, TAS2R43, CIMIP4, PRKCA, ZNF620, ZNF619, CAVIN3, CAMK4,
FAM193B, NHP2, SEC24C, MAPT, PLET1, ABCB5, ACKR4, MYLK2, OR8H2, CCAR2, SVOPL, GUCA2B, SLC12A9, JCHAIN, PRIMPOL, MASP2, CPAMD8, ADCK1, PLAC1, ANKRD2, LY9, CASC3, C1QTNF9, HLA-DRB5, FAM216B,
SSB, GPRC6A, SLCO1B1, ZAP70, KRTAP3-1, CKAP5, MPIG6B, PPP1R42, CCDC47, PTPMT1, FOXQ1, CEACAM16, ADGRV1, GDAP1, PRKCSH, ODAM, AADACL3, DMAC1, OR6S1, APOL6, OR2T35, ZNF621, CCDC88C, GOLGA8F, ATP1A4,
COX6C, FGF13, MNDA, NTMT1, LAYN, OR2T11, IL2, DBF4B, PI15, KRT84, RABGAP1L, RPP38, MNS1, SMIM26, GPR82, FAM162A, GPKOW, ARL6IP1, OR5H14, OR51Q1, RPH3A, KBTBD2, XKRX, MBD5, FAM24B,
IFNA5, BSND, ECM1, COQ2, ITGAM, OR10A4, NPC1, KXD1, CSNK2A2IP, GOLGA6C, PYGO2, SMR3B, CMA1, MSANTD5, DHDDS, F8A1, SLC6A7, PRRC2C, SASH3, AMOTL2, SLC1A4, SH2D4B, ARHGAP27, TMEM184C, PACRG,
CD200, TANK, E2F5, F8A2, C4B, TAS2R19, C4A, ACY3, QPCT, LY6E, TXNDC8, IFT54, BIRC3, NAA20, ZNG1F, MPZL1, TTPA, NXF2B, DTX4, RPP14, HTD2, PSPN, LDHB, ARHGAP6, PNMA8A,
ZSWIM3, CDC42SE1, ABCC11, CDK7, PLPPR2, STRA6, SMIM36, MAGEA11, BAG4, LSM1, STK11IP, LGALSL, PKD1L2, FBXO15, GRIK5, RFESD, XKR9, LACTB2, ARL6, OR2T8, HSPA4L, DEFB126, MUCL1, TBC1D26, GALNT15,
RHOD, NPRL3, RARA, OR4M2B, MAG, NLRP2, ALOXE3, CLCN3, KCNJ1, PPIH, THAP3, NRAS, SLC24A5, UBE2Q2, INTS8, PLSCR3, F2RL3, SPATA31A1, SPATA31A7, SPATA31A5, SPATA31A6, CXCL17, ZBTB43, ZFP30, CYP2B6,
KIAA2012, PCDHA10, KRTAP4-6, ZNF761, PRM3, TAF15, ISLR, ANG, NBR1, RNASE7, SCGB1D4, WDR55, PDE6C, UGT2B15, FAM163B, NPPC, LRRC41, KLF1, AP3S2, LAMA4, CCDC182, PRKAR2A, SLC39A7, DLGAP5, AQP11,
BMP4, BBIP1, ARMH1, FASTKD1, GLMP, FOXK2, OR4D5, SEC14L2, CEMIP2, TRUB1, GOLGA8S, IHO1, KNL1, MRPS17, RALY, SPTLC3, COPS4, PNPLA5, KCTD5, HYAL2, MS4A8, ZBED2, SMIM35, OR2G3, HPCAL1,
SDHAF3, APOBEC3G, XDH, ANKRD45, NPIPB6, OCEL1, OOSP4B, SYTL3, HOMER2, PIH1D2, NKAPD1, KRTAP10-10, CDC50B, SPATA31C1, IFITM3, UVRAG, M6PR, ARHGAP29, SPPL2A, SLC23A3, SPTA1, PDZK1, COL5A3, OR4A16, HMGB1,
ACOT8, CUBN, KIF2A, NHLH1, NCR3LG1, GSDMC, ORMDL3, HSD17B4, KRTAP2-2, SPINK6, AASDH, VIPR1, CLASP1, OR5B17, EYS, PHAX, RBMS2, ELP3, NR5A2, ZNF57, GP5, RNF215, KLHL33, GRAMD1A, PTCD2,
SKAP1, GCNT2, POLH, TAS2R1, CEP164, CDCP2, METTL13, PIGN, DPYSL5, TMPRSS11E, TEX53, GIMAP4, C1QTNF2, ATPAF1, STOML1, PML, NUTM2G, TBC1D21, OMP, OR2G6, CHI3L2, CDK5R1, CPHXL, AOAH, FAM199X,
OR52A1, WDR13, FABP6, CCR3, PRDM9, RANBP17, TPGS1, SPZ1, RPP25L, OR4C12, ALG9, TMEM252, AMY1B, ZNF724, CREB3L1, WARS2, MUC20, PCDHA11, NUF2, TRIM64C, NDRG4, ATP5ME, WDR72, ASIC3, PDE6G,
ZNF426, CCDC124, FAM221B, MOSPD1, IFNK, MRPL40, PRPF19, SLC52A1, WNK2, PCDHA9, ZMAT5, USP1, REP15, MDH1B, BBOX1, FETUB, ZNF729, NFKBIZ, NUP42, UCN2, PIWIL2, PCSK2, NCF1, DYNLRB2, EYA1,
FOS, CDC42, MAPK6, HECA, RRH, PPBP, IL23A, MPHOSPH10, MCEE, HAS3, GRIA4, DOHH, CSN1S1, MPZ, LCOR, KRT28, SPCS1, ZBTB48, TET2, NLE1, SLC16A13, PRDX4, AGXT2, FCER2, NIPAL4,
AGBL1, SGMS2, UQCR10, CXXC5, TMT1A, TRIM23, PSKH2, GJB4, ASF1A, BMP15, MLANA, ATP5F1B, LAMA2, ZKSCAN2, MAGEC3, CCDC181, CLEC1B, GREM2, RNASE3, TMEM242, DMBT1, INPP5J, ADCK5, GOLGA6L4, ANKFY1,
ALKBH3, KBTBD13, MRLN, TRAK2, OR51F1, UGT2B17, EYA2, PKD1L1, SIGLEC6, ZNF341, HOXC4, CLCA4, DUS4L, PAPLN, SPATA31E1, PALS1, CPNE2, CYP2A13, PDS5B, SNRNP40, PRB4, MSX2, SLC5A2, METTL18, SLC6A2,
HTRA4, KLK8, ABCE1, CDC42EP1, SOS1, UTS2R, UTY, KPNA5, PRKD2, CDHR2, AWAT2, FRRS1, TRIM26, ZNF546, ST3GAL6, MATN1, OR13C4, SLC28A1, INSRR, ARHGEF6, SLC25A16, TSPY10, GTF2E2, SEMA3C, SCO1,
EEF1AKMT3, GANC, IFITM1, RLBP1, NUP133, LARGE2, TMEM244, TMOD3, WNT2B, FAM50B, METTL21C, FABP9, KCNMB1, YIF1B, NEB, KLK10, SLC39A8, PRPF38B, OR2S2, UGT2B4, ABCD2, MANF, MAGEA9, GALNTL6, MED31,
CRABP2, HLA-DMA, AKAP14, GLB1L, GGTLC3, CXCL13, NOP14, GSTO1, OR1A1, RPS13, UQCC2, PPFIBP1, SCGB1A1, OR7D4, GKN2, OR2D2, PADI4, PHKB, KRTAP26-1, EDDM3A, IDH1, PSMA3, MS4A1, JAKMIP2, RRAS,
ALOX15B, DCAF11, SPPL2C, ECI1, CPLX2, ZNF675, EIF3H, TPO, FCGR2B, BRD2, DDX25, LCN2, GID8, SNX19, PHTF1, SLC10A6, AGO1, ARHGAP15, ZACN, KRTAP7-1, PSMD6, USP32, LHX8, CHGA, EPS8L2,
TSPAN2, SEMA6D, ZFPM1, NOC3L, LELP1, ZFYVE9, CD48, VGLL4, AMPH, FAM185A, KRTAP20-3, FAM156B, TGFBR2, TAS2R39, IL6, DQX1, NOX3, KRTAP22-1, ALOX5AP, ETDB, SKAP2, GGT5, CCDC61, EFR3A, ADIPOQ,
MARCO, MINDY4, NXT2, FOXD4L4, FOXD4L3, PLAUR, FAM81B, PRR30, GPR161, CRYBB3, NAGA, FPR3, GATD1, KIF2C, HSD3B1, ZBTB32, TLR7, FEZ2, ZNF354B, UBAP1, CYP3A43, SPANXA2, TTC24, NT5E, PTPN5,
MREG, SLC43A3, CLEC4M, PIK3CA, OR14I1, RECK, RFX7, WDFY2, LDHA, ATG101, CDH15, FITM2, STATH, ERVK3-1, TFF3, CERCAM, DYRK1A, RAB27A, OR52L1, PIGBOS1, RABGGTB, ZBTB38, DUOXA1, SPATA7, FAM90A17,
FAM90A16, FAM90A9, FAM90A15, FAM90A20, FAM90A5, FAM90A13, FAM90A8, FAM90A18, FAM90A14, FAM90A3, TAS2R9, VWA3B, CEP250, GDF5, CLIC4, OR5P2, MED11, LPL, SMC3, PRSS16, STX3, POLA1, LRBA, OR10Z1, NECTIN4,
CLRN2, HSP90AB1, EHBP1L1, TXNRD3, MSMB, RASGRP3, PFKFB4, RTTN, BZW1, ZC3H15, LOC101928965, SERPINE3, AURKB, NUDT15, SPATA31D4, SPATA31D3, AGPS, OR4C46, TSPAN17, TREH, BRDT, GRAMD1C, ITPRIP, SH3D19, MAP3K19,
SGK3, OR4Q3, DNAJC5B, TLK2, OR11H7, PPIG, PRIM2, CNOT10, SNX18, GSTA3, THAP5, PNPLA8, ST3GAL5, EID3, SLC31A2, CYBRD1, LILRB1, CSF2RB, ZBTB10, RPL22L1, PITRM1, PHF8, RIC1, CLRN1, PCDHGC5,
PLXNC1, WDR26, ZCCHC18, SLC14A1, H2BC12, GRINA, WBP11, RINL, RAB11A, CIMIP1, HIBADH, HSH2D, CKLF, TK2, MICA, GIMAP6, ABHD14A-ACY1, KCNRG, GPR17, SEC11C, TYROBP, FUS, CYB5D2, PRB3, ISX,
PTAFR, KRT20, B3GALT4, STYXL1, SLC28A2, CHRNB1, SNX30, ZDHHC13, ZNF280D, MSANTD3-TMEFF1, COLQ, ZFYVE27, TAF6L, MSH4, IRAG2, LY6G5B, DHX29, MTREX, DDX18, ACSS2, OR13C8, SLC51B, ZNF185, TRIM24, CCNC,
CRCP, ZDHHC12, DAD1, NUS1, OR10S1, PMEL, OR7G3, NDUFA13, IL23R, SERPINA9, BRIP1, ABCC10, PSMD8, GRK6, KRTDAP, ADA2, GABRR3, CLN8, CYP2C19, TMEM260, DCTN5, PALB2, ACP2, IL1R2, PGLYRP3,
DOK2, ZNF609, GNB1, TMEM139, ASF1B, H2BC14, ZNF429, ZSCAN25, TRAPPC8, S100A8, OR4F6, PRXL2C, TMSB15C, DDTL, HSPB8, EXTL3, ZNF197, FAM90A10, FAM90A19, PAMR1, NEK2, DR1, PRRG2, CFAP69, PIGL,
PRLR, COPS2, ZNF85, CHST4, SSX5, OR52H1, OR10J5, ERH, COA1, FAM240B, SYTL1, CRYBA1, TRIM43B, CIMIP2C, PIK3C2G, CTNNB1, LSM11, NUP155, CLDN23, PIWIL1, ZNF493, VWA3A, ADNP2, GARIN4, HNRNPL,
SCML4, RPS28, NDUFA7, HOXB5, AKR1A1, DDI2, FIGNL1, ARF6, LCN15, SPAAR, MEAK7, AGAP3, LCE5A, ESRRA, PFDN4, TMEM205, RAB3D, CXCL10, ZNF662, STAG3, EI24, DYNC2LI1, LYPD4, DMRTC2, ANGEL2,
NOTUM, OR10D3, SAMD3, TMEM200A, SUFU, FAM76A, OR2L13, CCM2, KCNA10, ZNF679, LPAR4, OR5M8, MMP19, MALSU1, LOXL4, SLC7A8, ST8SIA1, CXCL1, MPP3, TYW2, THRSP, OR8I2, TMEM258, FEN1, FADS2,
KISS1R, LRRC66, DNAJC8, GK, OR2J1, TBL1X, OR7C2, PGK1, GNRHR, RNF123, USP37, CNOT9, SLC25A2, ANK1, AKAP6, GRIPAP1, ENTPD3, GNAT1, B3GLCT, PPARGC1B, CT45A10, C1QTNF1, CA6, GTPBP2, ZDHHC15,
EME2, MRPS34, DRAXIN, VWA5B2, SACK1A, METTL4, NDC80, PCGF5, RTL5, MITF, GSTT2B, GYS2, VMA22, LDLR, GLIS1, PARD3, H2AC19, ZNF100, MIGA1, THRA, ATP6V0D1, CCDC25, OR52E5, NFS1, FCRL1,
MED25, BBC3, DNAJC25, DNAJC25-GNG10, CAND1, SCNN1D, FAM110D, POU6F2, HTR1B, UQCC1, IPO11, CCNYL1, HNRNPC, FUBP3, CST2, SERPINB8, OR2A4, VCY1B, IPO5, GPR31, OCRL, LYZL6, FPGT-TNNI3K, PDPK1, FAH,
ZNF562, MCOLN1, GPR32, COL21A1, MIDN, UBQLN3, STIM1, ANKRD33, MSN, KCNIP3, USP4, ADO, RAD17, NTRK2, OR2H1, PHYH, PIMREG, ZNF358, SLC30A3, DNAJC5G, PRDX5, EIF3K, MAP4K1, KRTAP1-5, CD9,
IL36RN, GC, FLII, RNF112, TNPO3, KRTAP10-7, CPO, TBC1D15, SCNN1A, SETDB2, CFTR, DBNDD2, SPEF1, SMIM10L2B, PITPNM1, DERA, RPL15, CFAP107, LEP, PARD3B, PPCDC, SPATA21, GPR42, ST18, ZNF208,
LIPJ, BCL9, ACSL3, JADE2, H3-3A, SCARA5, ZNF282, TRIM75, NAIP, TNFAIP1, IFT20, PAX7, CT45A8, TMEM108, PRICKLE2, USH1C, SULT1C4, TEX35, CCNY, AMPD2, PIGG, ZNF721, ELOA, SERF1A, SERF1B,
TGDS, RAPGEF4, ACSF3, RNF130, CGNL1, RPL28, SLC9D1, CSNK1A1L, RREB1, NPRL2, CD38, NRP1, PHACTR1, PNKD, SLC22A7, DUSP11, RNF180, TRIM51G, ZNF14, OR5M10, FNIP1, ABCD3, CRYGB, NLRC4
